Organism: Mus musculus
Source: MSigDB 2026.2.Mm, Mammalian Phenotype Ontology

Members (7):
Cyp26a1, Dact1, Ripk4, Ror2, Sestd1, Sp8, Wnt5a

Gene list: MP_ABNORMAL_GENITAL_TUBERCLE_MORPHOLOGY
any structural anomaly of the embryonic anlage of the external genitalia, which emerges as paired swellings ventral to the cloacal membrane, is proposed to be derived from all three germ layers, and gives rise to the penis, clitoris, scrotum, labia, and foreskin; GT development is indistinguishable in male and female mouse embryos until approximately E16, when the urethral plate begins to be masculinized to form the penile urethra, marking the beginning of an androgen-dependent phase of sexual differentiation
Exact source: MP:0011771
